Primary Graft Dysfunction
Homo sapiens, Rat Genome Database disease ontology annotations

A form of ischemia-reperfusion injury occurring in the early period following transplantation. Significant pathophysiological changes in MITOCHONDRIA are the main cause of the dysfunction. It is most often seen in the transplanted lung, liver, or kidney and can lead to GRAFT REJECTION.

Identifier: DOID:9006709
Parent terms: is a Reperfusion Injury; is a Transplant Rejection
Evidence codes: EXP inferred from experiment; IMP mutant phenotype; ISO sequence orthology

Genes annotated directly (12):
- CCN2 (cellular communication network factor 2): exacerbates, ISO PMID:19921985
- NPY (neuropeptide Y): ISO PMID:18981110
- ICAM1 (intercellular adhesion molecule 1): treatment, ISO PMID:10666412; ISO PMID:22617707
- VCAM1 (vascular cell adhesion molecule 1): EXP from CTD PMID:28569748
- GATA2 (GATA binding protein 2): EXP from CTD PMID:28569748
- PF4 (platelet factor 4): ameliorates, ISO PMID:24986443
- TNF (tumor necrosis factor): treatment, ISO PMID:18972563
- GPX3 (glutathione peroxidase 3): treatment, IMP PMID:29290803
- SENP1 (SUMO specific peptidase 1): EXP from CTD PMID:28569748
- SELP (selectin P): EXP from CTD PMID:28569748
- IL10 (interleukin 10): treatment, ISO PMID:21911153
- CD40LG (CD40 ligand): treatment, ISO PMID:12244161
